Organism: Homo sapiens
Source: ChEA3 tissue library, muscle
Content: genes co-expressed with the factor in samples of this tissue

Co-expressed genes (300):
RFNG, TMEM259, FKBP8, MED16, ZNF580, PIGQ, RAB11B, C8orf82, ABHD17A, RING1, ZDHHC8, VPS9D1, FHIP2B, ABHD8, ZFTRAF1, LRRC14, SPPL2B, CLCN7, FBXL6, LIME1, TMEM129, ZNF444, NUCB1, CCS, AGPAT1,
UBALD1, ADCK5, FAM234A, GRINA, SCAF1, POLR2E, PPP6R1, GPR137, BTBD2, ANAPC2, TAF6, RBM42, NME3, INPP5E, GAA, TUBG2, TMEM175, BSG, CLPTM1, ACAP3, CRTC1, PKN1, FBXL15, FAAP100, PNKP,
STARD3, ANTKMT, ZMIZ2, TPRN, TRABD, ZNF446, TMEM115, FBRS, CDIPT, RHOT2, MROH6, SLC75A1, CHMP1A, SPATC1L, PIDD1, TP53I13, TMEM240, GPAA1, CFAP410, CXXC1, MAP1S, RBCK1, HDAC10, PSKH1, PTDSS2,
USP20, ATG4B, WIZ, FLYWCH2, MOSPD3, TMEM222, TCEA2, PCSK4, SDF4, C11orf68, TSC22D4, AP2A1, IKBKG, RHBDD3, ADAMTS13, RHBDD2, KIFC2, KLHL17, PHF1, SH3GLB2, ZC3H3, SLC39A13, ENTPD6, RAB24, CCDC106,
UBE2J2, CAPN1, SSH3, TRMT61A, TMEM86B, JOSD2, TPRA1, TELO2, PPDPF, RANBP3, MINK1, COASY, OTUD5, SIRT6, TAF1C, PAXX, YIPF3, NDOR1, SORBS3, INO80E, PLPPR2, DPP7, RTL8C, CSNK1D, DXO,
TRAPPC14, ENKD1, SIGIRR, TADA3, RPUSD1, MED29, ARSA, PGAP6, ZNF319, SLC35H1, INTS15, GNB2, MIGA2, KPTN, CSNK1G2, INTS5, YJU2B, TMUB1, LRCH4, SELENOO, TEPSIN, ATP13A1, ZNF775, SCAND1, TBC1D25,
ACD, C1orf159, INAFM1, LRP3, GPR108, OXLD1, FAM3A, WFS1, E4F1, GAS2L1, ZNF598, FZR1, ABCB8, RALY, GIT1, R3HDM4, TRMT2A, FLOT2, CTDSP1, PPP1R12C, TBL3, NPDC1, NPRL3, IDUA, ZGLP1,
KIAA2013, LRFN3, ZFPL1, ATP6V0C, CCDC85B, MLF2, FPGS, FIZ1, EGLN2, SCNN1D, TRAPPC1, MED15, SLC39A3, NCDN, METTL26, BORCS8-MEF2B, TOLLIP, MAP1LC3A, SPHK2, CHKB, HSPBP1, LMF1, OGFR, AKT1S1, SGSH,
LMF2, ENTREP3, RP4-583P15.15, ZFYVE19, SAMD10, RAB40C, HACL2, MBD3, SPATA20, ARRDC1, DGKQ, ZFPM1, SMPD1, LEMD2, LZTR1, SCAMP4, CST3, ZNF513, MGAT4B, SSBP4, MAP2K2, RUSF1, AMDHD2, GRN, ARMC7,
VEGFB, SLC10A3, STX10, SUPT5H, GORASP1, CYB5R3, FBXL8, PTOV1, MAPK11, TAB1, C1QTNF12, CIC, DGCR2, GIPC1, ZNF777, MXD4, FAM174C, RHBDL1, THAP8, ATN1, RXRB, SCAMP3, ABHD12, IRF3, NFKBIL1,
MLST8, LRRC75B, PHETA1, CHID1, PRKRIP1, LZTS2, COPE, CIZ1, TPGS1, MLLT1, APC2, NAPRT, MGRN1, PPP2R5B, GMEB2, SNAPC4, BBLN, TBC1D10B, NT5C, LRFN4, SCYL1, ABCA2, SLC25A39, MUS81, MEN1,
BRAT1, SAXO4, FKRP, TAOK2, SHARPIN, HIRA, XAB2, PIP4P1, PPP2R1A, B4GALT2, SIX5, ATP6V0D1, AP3D1, B3GALT4, RPS6KA4, HMG20B, COQ8B, ARF5, RNF208, CDK9, IRF2BP1, ZNF707, UPF1, SAC3D1, APBB1

Transcription factor: GLI4 (GLI family zinc finger 4)
